# ZNF346 (zinc finger protein 346)

Organism: Homo sapiens
Source: ChEA3, GTEx co-expression library
Content: the 300 genes whose expression follows the factor's most closely across GTEx samples

Co-expressed genes (300):
ANKLE1, OSBP2, ACD, ZNF653, HINFP, ZNF814, KLF1, ZNF671, TCEANC, LIN37, EPB42, PRR3, TBC1D25, ALKBH4, NARF, ZNF341, MARCHF8, MFSD2B, TOP3A, WDR83, MTG2, CAPN10-DT, UNC119, NPRL2, LYL1,
TRIM58, NT5M, UBE2O, GATA1, POLL, WASH2P, HBM, DCAF12, XRCC1, SUGP1, LRFN1, CDC34, KPTN, YPEL3, FZR1, IFIT1B, CR1L, GYPB, CLDN9, LINC00173, UBXN6, RHD, TMCC2, ACBD6, PRANCR,
CTNNA1, GFI1B, NPRL3, TMEM86B, AHSP, DEF8, H2AC25, EPB41, RANBP10, LINC00570, OR2W3, MAZ, RAB37, AP4B1, FKBP8, LY6G5C, RBM38, KAT8, RBM10, RNF10, SH3BP5L, TSPO2, CLK3, XPO7, PPOX,
SHLD1, KLHL22, BPGM, PHTF1, SLF1, PAFAH1B3, UBALD1, TTC9C, ZNF414, RBM4B, TMEM216, WRAP73, SLC4A1, SFI1, YPEL4, WDR24, DHRS13, PTPN4, TMEM81, RHCE, TRIM11, MPP1, TSPAN5, TSPOAP1-AS1, PSPN,
OAZ1, R3HDM4, C3orf62, NDUFA6-DT, VIPAS39, NRF1, PKNOX1, CCNJL, STRADA, IL40, TOR2A, NUDT17, RAB24, FAM117A, QTGAL, LIN7A, HDAC10, VPS9D1, PMS2CL, HMBS, USP49, OTUD5, LETM2, SRRD, SLX4,
YY1AP1, BRICD5, CCDC88B, ZNF746, PHF21A, ZGLP1, USP20, TLR9, SLC25A37, ASB16-AS1, CNOT3, GMEB2, ST3GAL2, HBA2, SLC25A39, MIIP, TBKBP1, HBD, PAK1, FANCG, NFE2, ORAI2, NSUN5, INTS6-AS1, VPS53,
DEDD2, PRKCZ-AS1, APBA3, DHX34, GYPA, ZNF74, TIGD3, PFKFB4, AKAP8L, FAM53C, NCF1, CEP250, XKR8, CIDECP1, ZNF776, E2F2, ZNF517, FBXO7, TMEM260, RINL, HBB, UBXN2B, PMS2P3, RAC2, CTU1,
PCYOX1L, TBC1D31, ARSG, LINC02361, OR51J1, GTF3C5, IQCC, NCF1C, ABHD16A, KMT5C, SAP25, BANP, FBXL20, CDKN2D, GFOD2, ZNF551, PRPSAP2, IPCEF1, MUTYH, POLB, EYA3, PTK2B, ZNF227, WASIR2, USP21,
WRAP53, PHOSPHO1, TRIM10, LINC00528, HYAL3, LINC02210, ZNF222, PISD, ZNF506, DENND1A, OPRL1, DNAJC9, SNX11, ZNF319, SPRY3, ZNF493, FLT3, INO80B, C20orf204, MHENCR, MAU2, ZNF324, GP6, CEP19, CWF19L1,
GSK3A, CEACAM3, OR51A7, MORN1, L3MBTL2, GLT1D1, NCF1B, RHAG, ABTB1, ANKRD13D, ZNF250, VSTM1, ZBTB48, LRRC37B, PTOV1, DNAJC3-DT, GIT2, C10orf95-AS1, PPP1R35, CROCCP3, ZNF490, PILRA, ZNF549, MED25, MAP1LC3B2,
HBA1, ZNF446, FBXL9P, C19orf38, ZNF821, DFFB, C19orf25, SCNM1, UBAP1L, PTPRK, PPP1R3E, GRK6, ZNF767P, SIAH2, CCDC22, KCNAB3, SH2B2, SEMA4A, ZKSCAN7, FRMPD3, CMPK1, TRAPPC2, GYPC, GRIPAP1, TMEM169,
SRA1, CEBPE, E4F1, TMEM229B, ARID3A, NOP14-AS1, ZNF862, SLFN14, ABCB6, ZNF839, DPM2, ZNF687, ARMH1, ZNF230, L3MBTL1, BORCS8, CEACAM21, EFNB2, DMTN, KDM4B, FBXO6, SCLT1, H2BC11, KCND1, ZSWIM8-AS1
